Organism: Mus musculus
Source: miEAA, miRTarBase mature

microRNAs (1):
mmu-miR-136-5p

microRNA set: Trim26
